Porphyrin and chlorophyll metabolism
Drosophila melanogaster, FlyEnrichr library KEGG 2019

Set type: genes taking part in a curated pathway

Genes (40):
- Ugt35A1 (UDP-glycosyltransferase family 35 member A1)
- Ugt37A3 (UDP-glycosyltransferase family 37 member A3)
- Ugt37B1 (UDP-glycosyltransferase family 37 member B1)
- Ugt49B2 (UDP-glycosyltransferase family 49 member B2)
- Ugt36F1 (UDP-glycosyltransferase family 36 member F1)
- betaGlu (beta glucuronidase)
- Ugt301D1 (UDP-glycosyltransferase family 301 member D1)
- FeCH (Ferrochelatase)
- Ugt303A1 (UDP-glycosyltransferase family 303 member A1)
- Ugt302K1 (UDP-glycosyltransferase family 302 member K1)
- Ugt49C1 (UDP-glycosyltransferase family 49 member C1)
- Ugt37A2 (UDP-glycosyltransferase family 37 member A2)
- Ugt36A1 (UDP-glycosyltransferase family 36 member A1)
- Urod (Uroporphyrinogen decarboxylase)
- GluRS-m (Glutamyl-tRNA synthetase, mitochondrial)
- Ugt317A1 (UDP-glycosyltransferase family 317 member A1)
- Pbgs (Porphobilinogen synthase)
- Ugt36E1 (UDP-glycosyltransferase family 36 member E1)
- Ugt36D1 (UDP-glycosyltransferase family 36 member D1)
- Ppox (Protoporphyrinogen oxidase)
- Coprox (Coproporphyrinogen oxidase)
- Ugt37A1 (UDP-glycosyltransferase family 37 member A1)
- Hmbs (Hydroxymethylbilane synthase)
- Cchl (Cytochrome c heme lyase)
- CG15117 (uncharacterized protein)
- Ugt37D1 (UDP-glycosyltransferase family 37 member D1)
- Ugt35B1 (UDP-glycosyltransferase family 35 member B1)
- Cox10 (Cytochrome c oxidase assembly factor 10)
- Ugt37C1 (UDP-glycosyltransferase family 37 member C1)
- CG3803 (uncharacterized protein)
- Alas (Aminolevulinate synthase)
- fh (frataxin)
- Ho (Heme oxygenase)
- Ugt316A1 (UDP-glycosyltransferase family 316 member A1)
- Ugt49B1 (UDP-glycosyltransferase family 49 member B1)
- Uros1 (Uroporphyrinogen III synthase 1)
- Ugt37C2 (UDP-glycosyltransferase family 37 member C2)
- Ugt35D1 (UDP-glycosyltransferase family 35 member D1)
- Ugt307A1 (UDP-glycosyltransferase family 307 member A1)
- GluProRS (Glutamyl-prolyl-tRNA synthetase)
